# protein K11-linked deubiquitination

Organism: Macaca mulatta
Source: Gene Ontology annotations
Aspect: biological process
Evidence codes: IEA electronic annotation

A protein deubiquitination process in which a K11-linked ubiquitin chain, i.e. a polymer of ubiquitin formed by linkages between lysine residues at position 11 of the ubiquitin monomers, is removed from a protein.

Genes annotated directly: involved in, IEA (11):
YOD1, USP30, VCPIP1, OTUD4, OTUD6A, OTUD7B, OTUD7A, OTUB2, OTUD3, TNFAIP3, USP37

Identifier: GO:0035871
Synonyms: protein K11-linked deubiquitinylation; protein K11-linked deubiquitylation
Parent terms: is a protein deubiquitination
